Gene list: TG(14:0/18:3(6Z,9Z,12Z)/18:4(6Z,9Z,12Z,15Z))
Species: Homo sapiens
Database: Harmonizome dataset HMDB Metabolites of Enzymes
Link: http://www.hmdb.ca/metabolites/HMDB42565
Set type: metabolite
Association: protein-metabolite associations by manual literature curation
Measurement: association by literature curation

Genes (34):
- MOGAT3 (monoacylglycerol O-acyltransferase 3)
- SLC27A1 (solute carrier family 27 member 1)
- CEL (carboxyl ester lipase)
- DGAT1 (diacylglycerol O-acyltransferase 1)
- MOGAT1 (monoacylglycerol O-acyltransferase 1)
- LIPE (lipase E, hormone sensitive type)
- APOC3 (apolipoprotein C3)
- CES1 (carboxylesterase 1)
- CETP (cholesteryl ester transfer protein)
- LPL (lipoprotein lipase)
- P4HB (prolyl 4-hydroxylase subunit beta)
- DGAT2 (diacylglycerol O-acyltransferase 2)
- LIPF (lipase F, gastric type)
- CPT1A (carnitine palmitoyltransferase 1A)
- APOA4 (apolipoprotein A4)
- PNLIP (pancreatic lipase)
- LIPA (lipase A, lysosomal acid type)
- LIPC (lipase C, hepatic type)
- PNPLA3 (patatin like domain 3, 1-acylglycerol-3-phosphate O-acyltransferase)
- PNPLA4 (patatin like domain 4, phospholipase and triacylglycerol lipase)
- CPT2 (carnitine palmitoyltransferase 2)
- APOA5 (apolipoprotein A5)
- PNLIPRP2 (pancreatic lipase related protein 2 (gene/pseudogene))
- CPT1B (carnitine palmitoyltransferase 1B)
- LIPG (lipase G, endothelial type)
- APOB (apolipoprotein B)
- PLB1 (phospholipase B1)
- MGLL (monoglyceride lipase)
- APOA1 (apolipoprotein A1)
- PNLIPRP1 (pancreatic lipase related protein 1)
- MTTP (microsomal triglyceride transfer protein)
- APOE (apolipoprotein E)
- MOGAT2 (monoacylglycerol O-acyltransferase 2)
- CD36 (CD36 molecule (CD36 blood group))
